GOBP_POSITIVE_REGULATION_OF_ACUTE_INFLAMMATORY_RESPONSE
Homo sapiens, MSigDB 2026.2.Hs, GO biological process

positive regulation of acute inflammatory response

Exact source: GO:0002675

Members (24):
ADAM8, BTK, C2CD4A, C2CD4B, CCR7, CREB3L3, FFAR2, FFAR3, HLA-E, IL1B, IL6, IL6ST, MIR92A1, NPY5R, OSM, OSMR, PARK7, PTGER3, PTGS2, TAC1, TNF, TNFRSF11A, TNFSF11, ZP3
